# Endothelial cell, Lacrimal gland

Organism: Homo sapiens
Source: CellMarker 2.0
Tissue: Lacrimal gland
Condition: normal

Marker genes (2):
- PECAM1 (platelet and endothelial cell adhesion molecule 1): experiment (PMID 33730555)
- CDH5 (cadherin 5): experiment (PMID 33730555)

Cell Ontology: CL:0000115
Papers: Exploring the human lacrimal gland using organoids and single-cell sequencing. Cell stem cell 2021 (PMID 33730555)
